Gene set: protein k48-linked ubiquitination
Species: Homo sapiens
Database: Harmonizome dataset GO Biological Process Annotations 2015
Description: A protein ubiquitination process in which a polymer of ubiquitin, formed by linkages between lysine residues at position 48 of the ubiquitin monomers, is added to a protein. K48-linked ubiquitination targets the substrate protein for degradation. (Gene Ontology, GO_0070936)
Link: http://amigo.geneontology.org/amigo/term/GO:0070936
Set type: biological process

Genes (45):
TOPORS UBE2T UBE2K PELI1 MARCHF6 RNF216 UBE2D1 ZNRF1 RNF152 BFAR TRIM38 UBE2E2 RNF6 ARIH2 UBE2B RFFL RNF8 HACE1 UBE2E1 UBE2D2 ITCH UBE2C TTC3 RNF146 RNF4
RNF126 KLHL3 UBE2D3 RNF34 UBE3A UBE2D4 UBE2R2 UBE2Q2 RNF187 UBE2G1 UBE2G2 NEDD4L TNFAIP3 UBE2A CDC34 PRKN RNF115 UBE2H UBE2E3 RNF5
